Regulator: SERTAD3 (SERTA domain containing 3)
Species: Homo sapiens
Database: RegNetwork

Targets (3):
- CREBBP (CREB binding lysine acetyltransferase)
- RPA2 (replication protein A2)
- USHBP1 (USH1 protein network component harmonin binding protein 1)
